Disease: Aggressive periodontitis
Species: Homo sapiens
Database: Orphanet rare diseases and associated genes
Description: A rare functional neutrophil defect characterized by increased susceptibility to aggressive periodontitis in otherwise young, healthy individuals, due to impaired polymorphonuclear leukocyte chemotaxis toward bacterial formylpeptides. The periodontitis is rapidly progressive with progredient destruction of periodontal tissue and attachment loss.
Identifier: ORPHA:447740
Parent terms: is a Syndrome with congenital phagocyte functional defect as a major feature

Associated genes (1):
- FPR1 (formyl peptide receptor 1): disease-causing germline mutation(s), PMID:19722801
